# tyrosyl-DNA phosphodiesterase activity

Organism: Gallus gallus
Source: Gene Ontology annotations
Aspect: molecular function
Evidence codes: IEA electronic annotation

Catalysis of the hydrolysis of phosphotyrosyl groups formed as covalent intermediates (in DNA backbone breakage) between a DNA topoisomerase and DNA.

Genes annotated directly (2):
- A0A8V0XVJ6: enables, IEA
- TDP2 (tyrosyl-DNA phosphodiesterase 2): enables, IEA

Further genes annotated to more specific terms (1):
- TDP1 (tyrosyl-DNA phosphodiesterase 1)

Identifier: GO:0070259
Parent terms: is a phosphoric diester hydrolase activity; is a catalytic activity, acting on DNA
Child terms with annotated genes: 3'-tyrosyl-DNA phosphodiesterase activity (1); 5'-tyrosyl-DNA phosphodiesterase activity (2)
